Organism: Homo sapiens
Source: ChEA3 tissue library, upper GI
Content: genes co-expressed with the factor in samples of this tissue

Co-expressed genes (300):
LLPAC-136A2.1, MTND2P11, RP11-504P24.5, RP11-395M19.1, SERPINA12, RP11-290L1.4, MTCYBP14, KCNB2, RPS27L, MIOX, NDUFB1P2, VN1R1, CT45A11P, RHBDL3, LRRC53, AC107982.4, RPS27P18, AC108868.3, RPS26P21, NSUN4, SGO1, C1DP2, HMGB1P41, CDC25C, METTL21A,
SEPTIN14P12, CBX1P3, RPS12P2, NLRP5, RP4-612B18.1, ARHGAP15, C18ORF21, ZSWIM2, AC073465.3, HSPA8P19, CXCR2P1, RP11-235D19.2, RP11-624J6.2, SUZ12, RP4-682C21.2, DNAJC5G, NEIL3, DNM3, ANAPC15, AC243687.1, HTR1D, CETN3, JAGN1, CLEC4C, RPS7P3,
RP11-312J18.5, KIF20B, RP11-204K16.1, BMP4, RPSAP37, RPL5P28, PCDH11Y, RP11-587D21.1, IFT88, CENPW, ALKAL2, RHEB, RP11-93M12.1, CLCNKB, PABPC1P3, SCGB3A2, TMEM91, SLC16A9, ZNF738, ISCA2, CMC2, TET1, TNFSF9, HYLS1, NUF2,
KATNAL2, RP11-727F15.14, CCDC18, RPSAP75, NCBP2AS2, TPGS1, MILR1, ZNF442, CDCA3, XRCC6P1, ZNF569, RP11-203I16.7, TRMT10B, CTC-543D15.1, ZNF584, MAP4K1, NPHP3-ACAD11, ZBTB12, GTSE1, VCPKMT, GPR34, APELA, CCL28, ZNF222, PIF1,
NPM1P9, ADGRG2, LYPD5, RP5-859M6.1, DRC8, RPL5P30, RP11-820K3.3, HERC4, VWA5B1, TYW5, NADK2, FPGT-TNNI3K, NQO2, ZNF625, HMGN1P38, INPP5B, MCHR2, BRD8, SOWAHD, ADGRV1, METTL4, IGF2BP1, TSLIG3C, PBX4, TAPT1,
APOC1, MOGAT3, SDHD, AHI1, TROAP, GPR141, ORC3, TRAIP, WSB1, PON3, AC004158.1, ZKSCAN3, LAPTM4A, GTF2H2, RP11-1094M14.1, RBM8A, MAS1, CDK4, APOLD1, AC005176.2, MED28, NEK2, YTHDC1, RPS4XP17, IL40,
RSRC1, RBM44, CRIPTO, EPS8, ENOX2, RILPL2, CTCFL, SLC1A6, PROSER3, FAM209B, OR7D2, CD320, TMC7, SLC6A16, PIK3CG, YWHAQP5, CA6, ACSF3, CLEC12B, ACSM3, CTC-554D6.1, NSL1, ELMOD1, CTD-2521M24.4, KBTBD12,
STAG3L3, SYT12, CERKL, AURKB, MRPL20, CLEC4M, POLR2G, AC108925.1, KCNN2, IGHVII-28-2, GCFC2, RP11-397E7.1, SLC26A8, FAHD2A, ZCRB1, ABHD1, MYCBPAP, DCST2, RPUSD3, KCNE4, ZNF887P, DNASE1, GEN1, LOC102724594, NUP85,
AC073333.1, MBIP, NDC80, A1BG, HNRNPA1P27, FCAR, CA5A, RP11-81A1.3, H3-3B, RPS2P45, CEACAM22P, IRF4, AC009022.1, SLC35A1, TTK, SLC25A21, CREB5, PYURF, RP11-368M16.3, ZNF333, DMAC2L, RP1L1, ZDHHC14, HJURP, SH2D6,
PLEKHG4B, NDUFS6, XKR5, ARL17A, TCEAL8, BMP5, CEP57, CEP162, ERAL1, COQ2, CIRSR, RP11-124L9.1, SLC18B1, CTSC, RPS25, ANKS4B, IGSF6, NKTR, AC023283.1, PMF1, NDUFB6, YJU2B, REL, METTL5, IHO1,
RP11-108M9.5, DTYMK, SLC13A1, NFAM1, ALDH2, ZNF549, RP11-232L2.1, ARL5C, SAXO5, SLC7A13, SAYSD1, RPL15, RP11-406H23.5, TP53I13, RP11-15H20.2, PF4V1, AC007899.3, KRT18P59, MAD2L1, ZNF425, TMEM134, CNPY3, GMNN, PUS7L, TGFB2,
EIF3F, TPM3P4, PTGIR, ITGB3BP, USHBP1, KLHL8, RP11-849H4.2, ABC7-42418200C9.1, RP11-462B18.1, MORN3, GLIPR1L2, AP006285.1, AP006285.2, PCDHGB9P, NDUFC2, SNX29P2, ADAMTS12, B3GALT1, HHIP, RPL39P18, INGX, ESF1, LSM5, GUSBP5, ZNF486

Transcription factor: ZNF726 (zinc finger protein 726)
